Organism: Homo sapiens
Source: miEAA, miRPathDB Reactome mature

microRNAs (12):
- hsa-miR-1297
- hsa-miR-135b-5p
- hsa-miR-16-5p
- hsa-miR-3138
- hsa-miR-346
- hsa-miR-3977
- hsa-miR-410-3p
- hsa-miR-4272
- hsa-miR-4465
- hsa-miR-6505-5p
- hsa-miR-6510-5p
- hsa-miR-8068

microRNA set: AXIN missense mutants destabilize the destruction complex
